Transcription factor: NKX2-3 (NK2 homeobox 3)
Species: Homo sapiens
Database: ChEA3 tissue library, lymphatic
Content: genes co-expressed with the factor in samples of this tissue

Co-expressed genes (300):
LILRB5, NKX2-5, APLNR, NFE2, AIF1L, KAZALD1, GDPD2, ARHGEF40, P2RY6, SERPINA5, LRRC25, NR5A1, FCGRT, CEACAM4, IL34, PTPRH, P3H2, PADI4, FPR1, WDR86, PDLIM2, CXCR1, NOX5, GP9, EPHA8,
CDK2AP2P3, LAMC3, NFAM1, SLC11A1, TLX1, C1QB, LMTK1, SLC25A37, KAZN, ETS2, PITPNM3, CXCR2, HK3, TBX2, AMHR2, ABLIM2, PLVAP, TCF21, NDST1, CD5L, SECTM1, CCM2L, P2RY13, C1QA, FOLR3,
C1QC, CFP, SIGLEC11, CSF3R, RP11-34P13.15, PADI2, P2RX6, OLFML2A, AC008984.7, SLC40A1, RP11-807H22.6, IFITM10, GSDMC, AP2A2, PLXNB2, VCAM1, EMID1, DAAM2, ARAP1, CSF1R, SH3BP2, SAMD11, SLC16A9, CDH4, NKX3-2,
EXOC3L1, PWWP2B, GAA, MMP25, GAS7, MAFB, AFAP1L2, S100A8, SIGLEC9, FAM110B, RASGRP4, C10orf105, PLEKHG5, PCDH17, LIPA, C2CD2, WSCD1, ATG16L2, HCK, RASL11B, RBP7, JDP2, MGAM, DEFA1B, GFRA2,
HRH2, CD163, AC255361.1, AZU1, STAB1, ADRA1D, ADRA1B, PPBP, S100A12, IRS2, FHOD1, ALPL, TLE2, MRAP2, CLEC7A, TBXAS1, MTSS2, SLC6A6, LLNLF-173C4.2, GLT1D1, RGL1, DENND1A, PTGER4P2, PTGER4P3, NADK,
RP13-52K8.1, SCUBE1, NCF2, KCNJ5, SLC37A2, DYSF, MEGF9, FCGR3B, AQP9, CRHBP, ADAMTS2, GCLC, CRABP1, PGLYRP1, IGSF6, ADAMTS5, HDAC5, PDGFRA, OR5AK4P, DLL1, STAB2, FLOT2, NUP58P1, MS4A7, INSR,
VSIR, FCN1, FRZB, SLC19A1, PCDH7, CHST15, ARRB2, IRAK3, GPR141, GAS2L1, SHANK3, CLEC4D, CITED4, CXCR2P1, NATD1, SDC3, SIGLEC1, CD300A, GPR27, RTN1, IL1R2, AP5B1, GRN, LRFN2, SPIC,
SIPA1L2, RP11-295K3.1, KLF1, MYO7B, CDH11, MADCAM1, DNASE1L3, LTF, LILRB2, RXRA, ARHGEF11, CDK2AP2P2, SIGLEC12, CFAP91, TMTC1, NACC2, NOS3, HMOX1, GDPD5, CR1, TRPC2, SLIT2, ITGA1, ADISSP, FRAT2,
TNXA, GCA, LLNLF-191E4.2, MNDA, OGFR, PHC2, ACSL1, CAMKK2, ITPK1, NPDC1, ABTB1, TNS3, ADRA2B, CEBPD, FBLN5, KIF19, RBP5, SLCO2B1, SERBP1P1, FAM157A, OR5BP1P, LY6G6F, EPHA7, ENPEP, NAIP,
DEPTOR, MAPK14, IL17RA, FHDC1, SLC24A4, SCRT2, IL10RB, BLVRB, FXYD6, SDK1, PIK3AP1, SLC7A8, ULK1, TP53I11, IGSF21, HYAL1, SEMA3D, PCDH12, MEST, MTCO2P5, PRR5L, RAB20, RP11-138A23.1, ASTN1, GPBAR1,
LILRA2, PDE2A, TMEM91, RP11-108K3.5, BTBD17, CLEC4E, SEPTIN4, DOCK5, NCOA4, ACCS, NAT8B, NFASC, LRP1, CLIC5, ITLN1, HBA1, RAB3IL1, MEFV, RP5-1087E8.2, PTGER1, HOMER3, OSCAR, LLPAC-136A2.1, LLNLF-173C4.1, HELT,
RBM47, TRIM25, SMTNL2, FTH1P14, CTD-3088G3.8, TPO, RP11-889L3.1, RENBP, SIRPB2, RNF150, GRK2, SSC5D, NMNAT1P3, SMIM1, CYP21A1P, UST, RAB11FIP5, KREMEN1, CD36, MCTP2, RP11-497H16.7, ATP6V0A1, RP11-99E15.3, PTPRB, ABC7-481722F1.1
